# LINC01225 (leucine decarboxylase 1, pseudogene)

Organism: Homo sapiens
Source: LncTarD

Positively regulated targets (1):
- EGFR (epidermal growth factor receptor): Hepatocellular carcinoma, interact with protein, cell proliferation(+);cell metastasis(+); PMID 26938303
